Dentate gyrus
Mus musculus, Enrichr library Allen Brain Atlas

Set type: genes expressed above or below the brain average in a brain structure
Resource: http://www.brain-map.org/

Up-regulated or higher (320):
Dcc, Abi1, Actr3, Adamts17, Add3, Aff4, Ahcyl2, Ak4, Ak5, Anxa11, Ap3b1, Arhgap39, Arhgef25, Arid1b, Arpc5, Arsb, Asphd2, Auts2, B4galt4, Bop1, Brd2, Btbd3, Btbd9, C19ORF52, C1ql2,
C21ORF91, Ca12, Cacna1h, Camkk1, Carmil1, Cbfb, Cblb, Cbx5, Ccbe1, Ccdc85a, Cdc23, Cdc42se2, Cdh9, Cdk12, Cdk4, Clock, Clstn2, Clvs2, Cnih2, Cnih3, Cog4, Colgalt1, Cpox, Cpsf6, Cpsf7,
Cramp1, Crispld1, Crlf1, Crtc1, Cttn, Cul9, Cxcl12, Cyp7b1, Cys1, Cyth1, Dab1, Dars1, Dcaf1, Ddx55, Dennd2b, Dhx33, Doc2b, Dock10, Dot1l, Dscaml1, Dsp, Dyrk1b, Eapp, Edem2, Ehd1,
Ehd3, Eif4e3, Elp2, Epha7, Epn2, Ezh1, Fam114a2, Fat4, Fau, Fbxo34, Fbxo41, Foxk1, Fyco1, Fyn, Gabrr2, Galnt17, Glis3, Gmppa, Gnaq, Gng10, Gpc4, Gpd2, Grin2a, Gse1, Gtf2h5,
Hdac1, Hebp1, Hnrnpab, Htr4, Ifi204, Il1r1, Il1rap, Ip6k2, Ipo13, Ippk, Iqgap2, Islr2, Itch, Kbtbd7, Kcng3, Elk1, Kcnj6, Kctd12, Kctd3, Kctd4, Kctd6, KIAA1244, KIAA2022, Klf13, Kptn,
Lats2, Lct, Lhfpl2, Lin7c, Lingo2, Lman2l, Lonrf3, Lrp1b, Lrrtm4, Lyst, Map3k2, Map3k4, Mapk3, Mas1, Maz, Mbd5, Mcm6, Med12l, Med13, Mfap3, Mib1, Mindy3, Mmd2, Morc3, Mpdz,
Mpv17, Mri1, Mrtfa, Mta2, Mtmr1, Mtmr12, Nadk, Ncor1, Ncor2, Net1, Nfia, Nfix, Nhsl1, Nmt1, Nop58, Nprl3, Npy2r, Nr3c2, Nr4a3, Nrg2, Nrp1, Nsa2, Nsd3, Nsun7, Ntf3,
Nup188, Orai2, Pa2g4, Pabpc1, Pcdh20, Pcgf6, Pde4dip, Pfn1, Pik3cb, Pik3ip1, Pim2, Pip5k1a, Pip5k1b, Pitpnm2, Pkia, Plekha2, Ppfia2, Ppp1r10, Ppp1r13b, Ppp6r3, Prdm5, Prox1, Psma1, Psme3, Ptpra,
Pygo1, Qrich1, Rab8b, Rack1, Ralgapa2, Ranbp6, Rasal2, Rasl10a, Rasl11a, Rbm15, Rchy1, Recql5, Rere, Rfx3, Rlf, Rnf114, Rnf19a, Rnf4, Rpl22, Rprd1a, Rps10, Rps15a, Rps17, Rps7, Rpusd3,
Rras2, Safb2, Sdcbp, Sema5a, Setd2, Setd5, Sfswap, Sgsm2, Sh3bp5, Sh3gl1, Shisa6, Shkbp1, Shprh, Sipa1l2, Sipa1l3, Siral2, Skic8, Slc29a4, Slc36a2, Slc39a6, Slc44a5, Slc4a7, Slc6a15, Slc7a14, Smarca5,
Smarcad1, Smarcd2, Smoc2, Snrnp40, Snrpd1, Sntg1, Sorbs1, Spink8, Spns2, Srek1, Sri, Srsf10, St18, St6galnac3, St7, Stim2, Stox2, Stxbp6, Suz12, Sybu, Synpr, Syt17, Tada1, Tdo2, Tgfb2,
Thbs3, Tkfc, Tle1, Tmcc1, Tmed9, Tmem108, Tmem131l, Tnfaip8l3, Tnfrsf25, Tnr, Tnrc6c, Tomm34, Tpst1, Trpc6, Trpm3, Trps1, Tsc2, Ube2g2, Ubxn4, Uhrf2, Unc5a, Upf1, Usp47, Utp4, Vps13b,
Vps13c, Vps26c, Vwa3b, Wdr12, Wipi2, Xpr1, Xrn1, Yipf1, Yme1l1, Zbtb16, Zbtb20, Zcchc7, Zeb2, Zfp90, Zfpm2, Zhx1, Zhx2, Zkscan1, Zmym4, ZNF189

Down-regulated or lower (333):
Aanat Abat Abca2 Abcb9 Abcc12 Abhd4 Abhd8 Ache Acly Adam23 Adamts16 Adamts4 Adamtsl2 Adamtsl3 Adgrg2 Adora3 Adss1 Akap12 Alms1 Amy2b Ank1 Ankfn1 Ankrd2 Ankrd34b Ankrd55
Antkmt Anxa5 Apc2 Apln Arfgef2 Arhgap36 Arhgdig Arhgef10 Arhgef10l Arhgef15 Arl2 Aspa Astn2 Atg16l2 Atmin Atp1b3 Atp5mf Bcap31 Bcl2 Blvra C19ORF24 C4ORF33 Cacna2d2 Cadm4 Camsap3
Carmil3 Caskin2 Cd180 Cd99l2 Cdc42ep3 Cdh18 Cdh7 Cdhr3 Cdyl2 Cer1 Chchd10 Chrm2 Clcn5 Cldn11 Clec11a Cmtm5 Cntn2 Col11a1 Col16a1 Col24a1 Coro2a Coro6 Cryab Dct Ddt
Dennd2c Dgat1 Cit Dhrs13 Dlk1 Dmac2 Dnlz Dpp10 Dscam Dusp10 Efna5 Eif5a2 Elmo1 Elovl1 Eml1 Eml2 Enpp2 Enpp6 Entpd3 Esrrg Esyt1 Etfrf1 Ethe1 Etnk2 Fa2h
FAM127A FAM127C Fam20c Fbxo2 Fbxo3 Fdps Fgf12 Fggy Fhod3 Fkbp6 Fsd1 Gabra3 Gabrg1 Gabrq Galr1 Gap43 Gata3 Gatm Gimap8 Gjc3 Gkap1 Glb1l Glra1 Glrb Gltp
Gng11 Got1l1 Gpr153 Gpr6 Gpx3 Gpx5 Grb10 Grb7 Gria4 Grin3a Grip2 Grm3 Grm8 Gtf2ird1 Hcn2 Hes7 Hhatl Hip1r Hjurp Hlx Hmgb4 Hoxc6 Hoxd8 Hs6st2 Hsf4
Hspa4l Htr1b Ift27 Igsf21 Inpp5f Insig1 Irx3 Isg15 Isl1 Itga10 Itga2b Itgb4 Jkamp Jund Kank4 Kazn Kcnj10 Kcnt1 Kctd9 KIAA0930 Kif5a L1cam Lgmn Lgr5 Lhx5
Lpin1 Lrig1 Lrrc27 Lrrc49 Lrrc8a Ltbp3 Lypd6b Mab21l1 Mapk6 Mastl Mcf2 Mest Mgat5 Minar1 Mmrn2 Mobp Mog Mrpl19 mt-Nd3 Mag Myh14 Myo10 Nap1l2 Nap1l5 Ncoa7
Ndrg1 Ndufa6 Ndufs1 Nherf2 Nme5 Myc Nova1 Npc1 Nrsn2 Nsmaf Ntm Nynrin Omg Oprl1 Osbpl9 Otp P2ry14 Pacc1 Pacs2 Paip2b Pbx3 Pcdh11x Pdcd11 Peg10 Pigz
Pik3c2b Pip5kl1 Pla2g6 Plcb4 Plcd4 Plcxd2 Plekhh1 Plk3 Plk4 Plp1 Pnpo Podxl2 Mbp Prkca Prokr2 Prr18 Prr5l Prune2 Pvalb Qdpr Rabif Rasa4 Rasgrp2 Rassf2 Rc3h1
Rcan2 Rec8 Resp18 Ret Rgs17 Rhog Rims2 Rnd1 Rnd2 Rragc S100a10 S100b Samd4 Sc5d Scamp3 Scn4b Sdf2 Sdr39u1 Sema3f Sema6a Septin4 SERPINB1 Sesn3 Spp1 Sgpp2
Sh2b2 Sh2d1b1 Sik3 Slbp Slc12a3 Slc20a1 Slc30a9 Slc32a1 Slc38a1 Slc6a11 Slc6a9 Slc7a10 Slc8a3 Snx8 Sorcs1 Sox10 Spmap2 St8sia1 Stmn2 Stxbp1 Sv2c Syt2 Tacr3 TAS2R41 Tbc1d4
Tead4 Polk Tfap2d Tfpi Th Thap4 Thtpa Tmem163 Tmem41b Tmem63a Tmem94 Tpbg Tppp3 Tpra1 Traf5 Trim66 Trpm2 Tsc22d4 Ttc39a Txndc17 Ubr4 Unc5b Utrn Vat1 Vat1l
Vegfb Vwa5b2 Whrn Wwox Yars2 Yif1a Zcchc12 Zdhhc9
